Organism: Homo sapiens
Source: SynGO

Annotated genes (1):
- ITPR1 (inositol 1,4,5-trisphosphate receptor type 1): PMID 1311032 (intacttissue, em, antibody)

Synaptic term: integral component of presynaptic SER membrane
GO term: SYNGO:presyn_ser_membrane_integral
